# Axonal growth inhibition (RHOA activation)

Organism: Rattus norvegicus
Source: Reactome, Enrichment Map gene sets
Note: members projected from human orthologs

Genes (8):
Arhgdia, Lingo1, Mag, Mcf2, Ngfr, Omg, Rhoa, Rtn4

Identifier: 10184963
